GO term: disaccharide catabolic process
Species: Saccharomyces cerevisiae S288C
Database: Gene Ontology annotations
Description: The chemical reactions and pathways resulting in the breakdown of disaccharides, sugars composed of two monosaccharide units.
Identifier: GO:0046352
Synonyms: disaccharide breakdown; disaccharide catabolism; disaccharide degradation
Parent terms: is a disaccharide metabolic process; is a oligosaccharide catabolic process
Child terms with annotated genes: maltose catabolic process (7); sucrose catabolic process (8); trehalose catabolic process (3)
Aspect: biological process
Evidence codes: IEA electronic annotation; IGI genetic interaction; IMP mutant phenotype

Genes annotated directly (8):
- IMA1 (oligo-1,6-glucosidase IMA1): involved in, IGI with MAL11 PMID:20471265; IMP PMID:20562106; IEA
- IMA2 (oligo-1,6-glucosidase IMA2): involved in, IGI with MAL11 PMID:20471265; IGI with IMA1 PMID:20562106; IEA
- IMA3 (oligo-1,6-glucosidase IMA3): involved in, IGI with MAL11 PMID:20471265; IGI with IMA1 PMID:20562106; IEA
- IMA4 (oligo-1,6-glucosidase IMA4): involved in, IGI with IMA1 PMID:20562106; IEA
- IMA5 (oligo-1,6-glucosidase IMA5): involved in, IGI with MAL11 PMID:20471265; IGI with IMA1 PMID:20562106; IEA
- MAL11 (alpha-glucoside permease): involved in, IMP PMID:20562106
- MAL12 (alpha-glucosidase MAL12): involved in, IEA
- MAL32 (alpha-glucosidase MAL32): involved in, IEA

Further genes annotated to more specific terms (4):
ATH1, NTH1, NTH2, SUC2
